Organism: Homo sapiens
Source: CellMarker 2.0
Tissue: Kidney
Condition: normal

Marker genes (2):
- PECAM1 (platelet and endothelial cell adhesion molecule 1): experiment (PMID 32669324, 34795664)
- VCAM1 (vascular cell adhesion molecule 1): experiment (PMID 32669324, 34795664)

Cell type: Activated endothelial cell, Kidney
Papers: Harnessing Expressed Single Nucleotide Variation and Single Cell RNA Sequencing To Define Immune Cell Chimerism in the Rejecting Kidney Transplant. Journal of the American Society of Nephrology : JASN 2020 (PMID 32669324) | Integrative Omics Analysis Unravels Microvascular Inflammation-Related Pathways in Kidney Allograft Biopsies. Frontiers in immunology 2021 (PMID 34795664)
